tRNA methylation (GO:0030488)
Mus musculus, miEAA, GO Annotations indirect mature

microRNAs (80):
mmu-miR-10a-5p, mmu-miR-10b-5p, mmu-miR-1195, mmu-miR-1199-5p, mmu-miR-124-3p, mmu-miR-129-1-3p, mmu-miR-129-2-3p, mmu-miR-129-5p, mmu-miR-136-5p, mmu-miR-139-5p, mmu-miR-149-5p, mmu-miR-185-5p, mmu-miR-1896, mmu-miR-1928, mmu-miR-203-3p, mmu-miR-212-5p, mmu-miR-2136, mmu-miR-221-3p, mmu-miR-222-3p, mmu-miR-24-3p, mmu-miR-290a-5p, mmu-miR-291a-5p, mmu-miR-291b-5p, mmu-miR-292a-5p, mmu-miR-298-5p,
mmu-miR-3064-5p, mmu-miR-3065-5p, mmu-miR-3073a-5p, mmu-miR-3079-5p, mmu-miR-3082-5p, mmu-miR-3085-3p, mmu-miR-3087-3p, mmu-miR-3089-5p, mmu-miR-3097-3p, mmu-miR-3106-5p, mmu-miR-3110-5p, mmu-miR-339-5p, mmu-miR-342-3p, mmu-miR-345-5p, mmu-miR-3470a, mmu-miR-3470b, mmu-miR-3473a, mmu-miR-3473d, mmu-miR-34a-5p, mmu-miR-34b-5p, mmu-miR-34c-5p, mmu-miR-362-5p, mmu-miR-449a-5p, mmu-miR-449b, mmu-miR-449c-5p,
mmu-miR-466d-5p, mmu-miR-466f-3p, mmu-miR-466i-5p, mmu-miR-466k, mmu-miR-466l-3p, mmu-miR-466l-5p, mmu-miR-466q, mmu-miR-467f, mmu-miR-509-5p, mmu-miR-511-5p, mmu-miR-5125, mmu-miR-5135, mmu-miR-532-5p, mmu-miR-544-5p, mmu-miR-546, mmu-miR-574-5p, mmu-miR-665-3p, mmu-miR-669c-3p, mmu-miR-674-5p, mmu-miR-704, mmu-miR-706, mmu-miR-709, mmu-miR-717, mmu-miR-741-3p, mmu-miR-759,
mmu-miR-7684-3p, mmu-miR-7b-5p, mmu-miR-804, mmu-miR-873a-5p, mmu-miR-882
